Organism: Homo sapiens
Source: Harmonizome dataset GO Cellular Component Annotations 2015
Set type: cellular component

Genes (7):
- DDN (dendrin)
- GPER1 (G protein-coupled estrogen receptor 1)
- GRIA1 (glutamate ionotropic receptor AMPA type subunit 1)
- ITGA8 (integrin subunit alpha 8)
- PALM (paralemmin)
- SHISA9 (shisa family member 9)
- TRPV1 (transient receptor potential cation channel subfamily V member 1)

Gene set: dendritic spine membrane
The portion of the plasma membrane surrounding a dendritic spine. (Gene Ontology, GO_0032591)
Link: http://amigo.geneontology.org/amigo/term/GO:0032591
